# poly(G) binding

Organism: Macaca mulatta
Source: Gene Ontology annotations
Aspect: molecular function
Evidence codes: IEA electronic annotation

Binding to a sequence of guanine residues in an RNA molecule.

Genes annotated directly: enables, IEA (7):
- MCRS1 (microspherule protein 1)
- PNPT1 (polyribonucleotide nucleotidyltransferase 1)
- FMR1 (Fragile X messenger ribonucleoprotein 1)
- DAZAP1 (DAZ associated protein 1)
- ATXN1 (ataxin 1)
- PATL1 (PAT1 homolog 1, processing body mRNA decay factor)
- HNRNPU (heterogeneous nuclear ribonucleoprotein U)

Identifier: GO:0034046
Synonyms: poly(G) binding, within an RNA molecule; poly(rG) binding
Parent terms: is a poly-purine tract binding
